PD181224
Homo sapiens, Probes & Drugs

Targets (9):
- GAA (alpha glucosidase): biochemical pActivity 4.4
- GLA (galactosidase alpha): biochemical pActivity 4.45
- KDM4E (lysine demethylase 4E): biochemical pActivity 4.5
- KMT2A (lysine methyltransferase 2A): biochemical pActivity 4.4
- MAPT (microtubule associated protein tau): biochemical pActivity 4.85
- MEN1 (menin 1): biochemical pActivity 4.4
- MIF (macrophage migration inhibitory factor): biochemical pActivity 5.37
- S1PR1 (sphingosine-1-phosphate receptor 1): biochemical pActivity 5.38
- S1PR4 (sphingosine-1-phosphate receptor 4): cellular pActivity 5.73
